Fat Cell (adipocyte):Adipose Tissue
Homo sapiens, Enrichr library CellMarker Augmented 2021

Set type: marker genes of a cell type
Resource: http://biocc.hrbmu.edu.cn/CellMarker/

Genes (25):
- PLIN2 (perilipin 2)
- ADIPOR1 (adiponectin receptor 1)
- VSTM2B (V-set and transmembrane domain containing 2B)
- BSCL2 (BSCL2 lipid droplet biogenesis associated, seipin)
- DLK1 (delta like non-canonical Notch ligand 1)
- DLK2 (delta like non-canonical Notch ligand 2)
- SLC27A5 (solute carrier family 27 member 5)
- SLC27A4 (solute carrier family 27 member 4)
- SLC27A2 (solute carrier family 27 member 2)
- LEP (leptin)
- SLC2A4 (solute carrier family 2 member 4)
- VSTM2A (V-set and transmembrane domain containing 2A)
- PPARG (peroxisome proliferator activated receptor gamma)
- SLC27A1 (solute carrier family 27 member 1)
- LGALS12 (galectin 12)
- ADIPOQ (adiponectin, C1Q and collagen domain containing)
- FABP4 (fatty acid binding protein 4)
- ZIC1 (Zic family zinc finger 1)
- PPARGC1A (PPARG coactivator 1 alpha)
- CIDEA (cell death inducing DFFA like effector a)
- CLTCL1 (clathrin heavy chain like 1)
- TNFRSF9 (TNF receptor superfamily member 9)
- SLC27A6 (solute carrier family 27 member 6)
- ADIPOR2 (adiponectin receptor 2)
- UCP1 (uncoupling protein 1)
